# phosphatidylserine exposure on blood platelet

Organism: Mus musculus
Source: Gene Ontology annotations
Aspect: biological process
Evidence codes: IEA electronic annotation; ISO sequence orthology

A phospholipid scrambling process that results in the appearance of phosphatidylserine on the surface of activated blood platelets, and triggers the clotting system.

Genes annotated directly (1):
- Ano6 (anoctamin 6): involved in, IEA; ISO

Identifier: GO:0097045
Parent terms: is a plasma membrane phospholipid scrambling; is a positive regulation of blood coagulation
